GO term: small GTPase-mediated signal transduction
Species: Danio rerio
Database: Gene Ontology annotations
Description: An intracellular signaling cassette in which a small monomeric GTPase relays a signal.
Identifier: GO:0007264
Synonyms: small GTPase mediated signal transduction
Parent terms: is a intracellular signaling cassette
Child terms with annotated genes: Ras protein signal transduction (24); Rho protein signal transduction (22); Rac protein signal transduction (2); Rab protein signal transduction (4); Ral protein signal transduction (3); Rap protein signal transduction (10)
Aspect: biological process
Evidence codes: IBA biological aspect of ancestor; IDA direct assay; IEA electronic annotation

Genes annotated directly (3):
- ccdc88c (coiled-coil and HOOK domain protein 88C): involved in, IDA PMID:30948426
- tiam2b (TIAM Rac1 associated GEF 2b): involved in, IEA; IBA
- tiam1b (TIAM Rac1 associated GEF 1b): involved in, IEA; IBA

Genes annotated directly: involved in, IEA (56):
arhgef18b bcar3 dapk1 dock1 dock10 dock11 dock2 dock3 dock4a dock4b dock6 dock7 dock8 dock9b gdi1 kndc1 lrrk1 lrrk2 mfhas1 plce1 rabif ralgdsa ralgdsb ralgps1 ralgps2
rapgef1a rapgef1b rapgef2a rapgef2b rapgef3 rapgef4a rapgef5a rapgef5b rapgef6 rapgefl1 rasgef1ba rasgef1bb rasgrf1 rasgrf2a rasgrf2b rasgrp2 rasgrp4 rgl1 rgl2 rgl3a rgl3b sh2d3a sh2d3ca si:ch1073-13h15.3 si:ch211-210p4.6
sos1 sos2 tiam1a tiam2a zgc:112334 zmp:0000001200

Genes annotated directly: involved in, IBA (14):
arhgap33, arhgap30, arhgap12a, arhgap31, diras2, rasl12, akap13b, arhgap27, arhgap32a, arhgap15, arhgef28a, diras1b, arhgap32b, tsc2

Further genes annotated to more specific terms (44):
arhgap35a arhgap35b arhgap5 cdc42ep1b cdc42ep4b cdc42ep5 ctnnal1 dok1a dok2 dok3 eps8l1b eps8l3a eps8l3b gna12b kras ksr1a ksr2 mrasb myo9bl ngfra nisch nkiras1 nkiras2 nradd nras
phactr4a phactr4b rab21 rab4a rab4b rab9b ralgapa2 rap1ab rap1b rap2aa rap2ab rerg rhoab rhoac rhoga rock1 rock2a rock2b shtn1
